regulation of ossification
Gallus gallus, Gene Ontology annotations

Any process that modulates the frequency, rate or extent of ossification, the formation of bone or of a bony substance or the conversion of fibrous tissue or of cartilage into bone or a bony substance.

Identifier: GO:0030278
Synonyms: regulation of bone biosynthesis; regulation of bone formation
Parent terms: is a regulation of multicellular organismal process
Regulates: regulates ossification
Child terms with annotated genes: negative regulation of ossification (22); regulation of bone mineralization (37); positive regulation of ossification (23)
Aspect: biological process
Evidence codes: IEA electronic annotation; ISA sequence alignment

Genes annotated directly (1):
- ATVR1 (serine/threonine-protein kinase receptor): involved in, IEA; ISA PMID:10885742

Further genes annotated to more specific terms (55):
- A0A8V0ZRY6
- A0A8V1ADW6
- ACVR1B (activin A receptor type 1B)
- AHSG (alpha 2-HS-glycoprotein)
- ANKH (ANKH inorganic pyrophosphate transport regulator)
- ANO6 (anoctamin 6)
- BCOR (BCL6 corepressor)
- BGLAP (bone gamma-carboxyglutamate protein)
- BMP2 (bone morphogenetic protein 2)
- BMP2K (BMP2 inducible kinase)
- BMP3 (bone morphogenetic protein 3)
- BMP4 (bone morphogenetic protein 4)
- BMP6 (bone morphogenetic protein 6)
- BMP7 (bone morphogenetic protein 7)
- BMPR1A (bone morphogenetic protein receptor type 1A)
- BMPR1B (bone morphogenetic protein receptor type 1B)
- BMPR2 (bone morphogenetic protein receptor type 2)
- CCN3 (cellular communication network factor 3)
- CHSY1 (chondroitin sulfate synthase 1)
- CYR61 (cysteine rich angiogenic inducer 61)
- DDR2 (discoidin domain receptor tyrosine kinase 2)
- DLK1 (delta like non-canonical Notch ligand 1)
- ENPP1 (ectonucleotide pyrophosphatase/phosphodiesterase 1)
- FBN2 (fibrillin 2)
- FGF23 (fibroblast growth factor 23)
- FZD9 (frizzled class receptor 9)
- GDF10 (growth differentiation factor 10)
- GREM1 (gremlin 1, DAN family BMP antagonist)
- HIF1A (hypoxia inducible factor 1 alpha subunit)
- KL (klotho)
- LRP4 (LDL receptor related protein 4)
- MEF2C (myocyte enhancer factor 2C)
- NBR1 (NBR1, autophagy cargo receptor)
- NELL1 (neural EGFL like 1)
- NOTCH1 (notch 1)
- OSR1 (odd-skipped related transciption factor 1)
- PKDCCA (protein kinase domain containing, cytoplasmic A)
- PTH (parathyroid hormone)
- PTK2B (protein tyrosine kinase 2 beta)
- PTPN11 (protein tyrosine phosphatase non-receptor type 11)
- RBPJ (recombination signal binding protein for immunoglobulin kappa J region)
- RFLNA (refilin A)
- RFLNB (refilin B)
- S1PR1 (sphingosine-1-phosphate receptor 1)
- SFRP1 (secreted frizzled related protein 1)
- SGMS2 (sphingomyelin synthase 2)
- SMAD6 (SMAD family member 6)
- SOX11 (SRY-box 11)
- SOX9 (SRY-box 9)
- TGFB2 (transforming growth factor beta 2)
- TMEM119 (transmembrane protein 119)
- TMEM53 (transmembrane protein 53)
- TWIST1 (twist family bHLH transcription factor 1)
- TXLNG (taxilin gamma)
- ZBTB32 (zinc finger and BTB domain containing 32)
